# EGR1_MCF-7_hg19_1 (part 1 of 2)

Organism: Homo sapiens
Source: Harmonizome dataset ENCODE Transcription Factor Binding Site Profiles
Set type: transcription factor binding site profile
Association: gene-transcription factor binding site profile associations by binding of transcription factor near transcription start site of gene in cell line
Measurement: transcription factor DNA-binding by ChIP-seq

Genes (4050):
AAGAB, AAMP, AARD, AARS2, AARSD1, ABCA15P, ABCA2, ABCB10, ABCB9, ABCC5, ABCD3, ABHD12, ABHD14A, ABHD14A-ACY1, ABHD14B, ABHD18, ABI1, ABI2, ABITRAM, ABL1, ABLIM2, ABRACL, ABTB3, ACAA1, ACAA2,
ACAD8, ACAD9, ACADM, ACADVL, ACAP3, ACBD7, ACCS, ACHE, ACIN1, ACKR3, ACO1, ACP1, ACP2, ACRBP, ACSL3, ACSL4, ACSS1, ACTB, ACTG1, ACTL6A, ACTN1, ACTN3, ACTR10, ACTR2, ACTRT3,
ACVR1, ACVR2B, ADAM17, ADAMTSL5, ADAR, ADARB1, ADGB, ADGRA3, ADGRE5, ADGRG6, ADNP, ADO, ADRM1, ADSS1, AEBP2, AFF4, AFG3L1P, AFMID, AFTPH, AGA, AGAP3, AGBL5, AGFG2, AGO1, AGO2,
AGO3, AGPAT2, AGTPBP1, AGXT, AHCY, AHI1, AHI1-DT, AHNAK, AIDA, AIF1L, AIG1, AJUBA, AK3, AKAP10, AKAP11, AKAP8L, AKIRIN1, AKIRIN2, AKR1A1, AKR7A2, AKT1S1, AKT2, ALAD, ALDH3A2, ALDH5A1,
ALG11, ALG12, ALG2, ALG3, ALG5, ALG8, ALKBH1, ALKBH4, ALKBH6, ALKBH7, ALMS1, ALOX5, ALOXE3, ALYREF, AMACR, AMER1, AMMECR1L, AMOTL1, AMOTL2, AMPH, AMZ2, AMZ2P1, ANAPC11, ANAPC13, ANGEL1,
ANKEF1, ANKIB1, ANKMY2, ANKRD13A, ANKRD16, ANKRD28, ANKRD37, ANKRD46, ANKRD50, ANKRD54, ANKRD63, ANKS1A, ANKS1B, ANKZF1, ANP32B, ANXA3, ANXA5, ANXA7, AOX1, AP1AR, AP1B1, AP1G1, AP1S1, AP1S3, AP2M1,
AP3D1, AP3S1, AP4E1, AP4M1, APEH, APEX1, APH1A, APMAP, APOBEC3B, APOD, APOLD1, APOM, APPL1, APPL2, APRT, ARAP2, ARC, ARF3, ARF5, ARF6, ARFGAP1, ARFGAP2, ARFGEF1, ARFIP1, ARFRP1,
ARHGAP10, ARHGAP12, ARHGAP26, ARHGAP33, ARHGAP42, ARHGAP5, ARHGAP5-AS1, ARHGEF10, ARHGEF11, ARHGEF26, ARHGEF26-AS1, ARID2, ARID4A, ARID4B, ARK2N, ARL1, ARL2, ARL2-SNX15, ARL3, ARL4A, ARL5B, ARL6IP6, ARMC10, ARMC2, ARMC5,
ARMC7, ARMH4, ARNT, ARNT2, ARPC1A, ARPC1B, ARPC2, ARPC3, ARPC4, ARPC4-TTLL3, ARPC5, ARPC5L, ARRDC1, ARRDC1-AS1, ARRDC2, ARRDC4, ARSB, ARVCF, ASB1, ASB7, ASCC3, ASF1A, ASH1L, ASIC1, ASIC3,
ASPH, ASPNAT, ASXL1, ASXL2, ATAD1, ATAD2, ATAD2B, ATE1, ATF1, ATF7, ATF7IP, ATG101, ATG12, ATG13, ATG16L1, ATG2A, ATG4B, ATG9A, ATIC, ATOSA, ATP11A, ATP11B, ATP12A, ATP13A1, ATP1A1,
ATP1A1-AS1, ATP1B1, ATP2A2, ATP5F1D, ATP5F1E, ATP5MC1, ATP5MC3, ATP5ME, ATP5MF, ATP5MF-PTCD1, ATP5MK, ATP5PD, ATP5PF, ATP5PO, ATP6V0A1, ATP6V0A2, ATP6V0B, ATP6V0D1, ATP6V1C1, ATP6V1G1, ATP7B, ATP8B2, ATP9A, ATP9B, ATR,
ATRAID, ATRN, ATXN2L, ATXN3, ATXN7, AUH, AUNIP, AURKA, AURKAIP1, AUTS2, AVPI1, AXDND1, AXIN2, AZI2, AZIN1, B3GALNT2, B3GALT6, B3GAT3, B3GNT4, B4GALNT1, B4GALT1, B4GALT3, B4GALT4, B9D2, BABAM2,
BACC1, BACH2, BAD, BAG3, BAG5, BAGE, BAGE2, BAGE3, BAGE4, BAGE5, BAIAP2, BANP, BAZ1B, BAZ2B, BBIP1, BBLN, BBOF1, BCAT2, BCCIP, BCDIN3D, BCKDK, BCL2L1, BCS1L, BDNF-AS, BDP1,
BEND3, BET1L, BHLHA15, BHLHE40, BICD1, BICD2, BICDL1, BICRA, BID, BIRC5, BLOC1S3, BLOC1S5, BLOC1S5-TXNDC5, BLTP3B, BMI1, BMPR2, BMS1, BMS1P4, BNIP2, BNIPL, BOD1, BOK, BOK-AS1, BORA, BORCS5,
BPNT2, BPTF, BRCA1, BRCC3, BRD8, BRD9, BRIX1, BRK1, BRME1, BROX, BRPF3, BRWD1, BRWD1-AS1, BSCL2, BSG, BTBD1, BTBD2, BTBD9, BTF3L4, BYSL, BZW1, BZW2, C11orf24, C11orf68, C11orf91,
C12orf75, C14orf119, C14orf132, C15orf61, C18ORF21, C19orf53, C19orf73, C1D, C1orf159, C1orf174, C1orf216, C1orf220, C1orf35, C1QL4, C21orf58, C21orf91, C2CD3, C2CD5, C2orf15, C2orf42, C2orf68, C2orf76, C3orf18, C5orf63, C6orf120,
C8G, C8orf33, C8orf82, C9orf43, C9orf72, CA11, CA2, CAAP1, CAB39L, CACFD1, CACNA1H, CACUL1, CAD, CAHM, CALCOCO2, CALHM2, CALM1, CALM2, CALR, CAMKMT, CAMLG, CAMP, CAMSAP1, CAMSAP2, CAMTA1,
CAMTA2, CAND1, CANX, CAPN7, CAPNS1, CAPRIN2, CAPS2, CAPZA2, CARD19, CARD8, CARD8-AS1, CARM1, CARMIL1, CARNMT1, CARS2, CASD1, CASKIN2, CASP2, CASP3, CASP7, CASP9, CAT, CATSPERG, CAV1, CBFB,
CBL, CBLC, CBR3, CBS, CBX2, CBX3, CBX4, CBX8, CC2D1A, CCAR1, CCDC106, CCDC107, CCDC124, CCDC137, CCDC142, CCDC146, CCDC148, CCDC157, CCDC167, CCDC171, CCDC174, CCDC186, CCDC3, CCDC40, CCDC42,
CCDC47, CCDC50, CCDC57, CCDC59, CCDC6, CCDC62, CCDC71, CCDC85B, CCDC85C, CCDC9, CCDC90B, CCDC92, CCDC97, CCM2, CCND1, CCND3, CCNI, CCNK, CCNO, CCNT1, CCNT2, CCNYL1, CCSER2, CCT2, CCT4,
CCT6A3P, CCT6B, CCT7, CD151, CD164, CD274, CD276, CD2BP2, CD302, CD58, CD59, CD63, CDC123, CDC25B, CDC26, CDC40, CDC42BPB, CDC42BPG, CDC42EP1, CDC42EP4, CDC42SE1, CDC45, CDC50B, CDC73, CDCA4,
CDH1, CDIN1, CDK10, CDK13, CDK17, CDK19, CDK20, CDK4, CDK5RAP2, CDK7, CDK9, CDKN1B, CDKN2AIP, CDKN2C, CDKN2D, CDS1, CDYL2, CEBPA, CEBPB, CELF6, CELSR1, CENPBD1P, CENPH, CENPL, CENPN,
CENPO, CENPQ, CENPU, CENPW, CEP112, CEP131, CEP164, CEP19, CEP350, CEP41, CEP43, CEP57, CEP63, CEP72, CEP95, CEP97, CERCAM, CERS5, CERS6, CFAP20, CFAP221, CFAP263, CFAP276, CFAP298, CFAP418,
CFAP46, CFAP52, CFAP53, CFAP57, CFAP92, CFL1, CFL1P1, CFL2, CFLAR, CHAF1B, CHAMP1, CHCHD1, CHCHD7, CHD1L, CHD4, CHD6, CHD8, CHD9, CHDH, CHFR, CHIC2, CHKA, CHLSN, CHMP1A, CHMP4B,
CHN1, CHPF, CHRAC1, CHRNB4, CHST12, CHST15, CHTOP, CHURC1, CHURC1-FNTB, CIAO1, CIAO3, CIB1, CIB3, CIBAR1, CIBAR1-DT, CIBAR2, CIMAP1B, CIPC, CIRBP, CIRBP-AS1, CISD3, CITED2, CKS2, CLASRP, CLBA1,
CLCF1, CLCN2, CLDN3, CLDN4, CLDN7, CLEC11A, CLEC16A, CLEC3B, CLHC1, CLIC4, CLIP2, CLK1, CLK2, CLN3, CLN8, CLP1, CLPX, CLTC, CLUH, CLYBL, CMAS, CMC2, CMC4, CMIP, CMTR2,
CMYA5, CNBP, CNEP1R1, CNNM1, CNNM3, CNNM4, CNOT11, CNOT2, CNOT3, CNOT4, CNOT8, CNOT9, CNR1, CNTROB, COA5, COA6, COA8, COBL, COG1, COG5, COIL, COL1A1, COL23A1, COL6A4P1, COLEC12,
COLGALT1, COMMD5, COMMD7, COPRS, COPS3, COPS6, COPS7A, COPS7B, COQ7, COQ8A, CORO1C, CORO2A, COTL1, COX10, COX17, COX19, COX20, COX5A, COX5B, COXFA4, COXFA4L2, CPEB1, CPEB3, CPEB4, CPLANE1,
CPLANE2, CPLX2, CPNE8, CPOX, CPPED1, CPSF1, CPSF3, CRABP2, CRACDL, CRADD, CRAT, CRCP, CREB1, CREB3L2, CREBBP, CREBL2, CREBRF, CRELD1, CRELD2, CREM, CRIM1, CRIP2, CRIPT, CRK, CRNDE,
CROT, CRTC2, CRY2, CRYM, CSAD, CSF2, CSK, CSKMT, CSNK1A1, CSNK1G1, CSNK1G2, CSRNP1, CSRNP2, CSTB, CSTF1, CSTF3, CT62, CTCF, CTDNEP1, CTDSP1, CTDSP2, CTDSPL, CTHRC1, CTNNA1, CTNNB1,
CTNNBL1, CTPS2, CTSC, CUL1, CUL3, CUX1, CWC15, CXXC1, CXXC5, CYB561, CYB561D1, CYBC1, CYLD, CYP1B1, CYP20A1, CYP2U1, CYP51A1, CYREN, CYRIB, CYTH2, CZIB, DAAM1, DACT1, DALRD3, DANCR,
DARS1, DARS2, DBF4, DBF4B, DBI, DBIL5P, DBNDD2, DCAF1, DCAF11, DCAF6, DCAF7, DCAF8, DCBLD1, DCBLD2, DCLK2, DCLRE1C, DCP1A, DCP1B, DCPH1, DCUN1D2, DCUN1D3, DCXR, DDAH1, DDAH2, DDB2,
DDIT3, DDX17, DDX19B, DDX20, DDX31, DDX39B, DDX3X, DDX42, DDX43, DDX5, DDX50, DDX59, DDX6, DEDD, DEF8, DEGS1, DENND1B, DENND4A, DENND6B, DENR, DEPDC4, DEPDC5, DET1, DGKH, DGUOK,
DHCR24, DHCR7, DHODH, DHPS, DHRS13, DHTKD1, DHX30, DHX35, DHX38, DHX9, DIABLO, DIAPH1, DICER1, DICER1-AS1, DIDO1, DIP2A, DIPK2A, DIS3, DISP2, DKFZP434A062, DKKL1, DLD, DLEU2, DLG1, DLG4,
DLGAP5, DLL4, DLX4, DMAC2, DMRT2, DMRTA1, DMTF1, DMWD, DMXL1, DNAAF1, DNAAF2, DNAAF5, DNAH14, DNAJA1, DNAJB12, DNAJB6, DNAJC11, DNAJC14, DNAJC15, DNAJC18, DNAJC2, DNAJC21, DNAJC22, DNAJC27, DNAJC27-AS1,
DNAJC28, DNAJC5, DNAJC7, DNALI1, DNM1L, DNMT3A, DNPEP, DNTTIP1, DOCK4, DOK1, DOK7, DOLK, DONSON, DOP1A, DORIP1, DPAGT1, DPH1, DPP9, DPY19L1, DPY19L3, DPY19L4, DR1, DRAP1, DRC1, DRC3,
DRC4, DRC8, DRC9, DRG2, DSE, DSP, DSTYK, DTD1, DTNA, DTNB, DTNBP1, DUS4L, DUSP12, DUSP14, DUSP2, DUSP22, DUSP23, DUSP28, DUSP5, DUSP6, DVL2, DYNC1LI1, DYNC2I1, DYNC2I2, DYNC2LI1,
DYNLL2, DYNLRB1, DYNLT2, DYRK1A, DYRK3, E2F1, E2F3, E2F5, E2F6, EAF1, EARS2, EBNA1BP2, ECE2, ECH1, ECI1, ECI2, ECSIT, EDC4, EDEM1, EDEM2, EDN1, EDRF1, EEA1, EEF1A1, EEF1G,
EEF2KMT, EEFSEC, EEIG1, EEIG2, EEPD1, EFCAB7, EFEMP2, EFL1, EFNA3, EFNB3, EFR3B, EGFLAM, EGR1, EGR3, EHBP1L1, EHD4, EHMT1, EID2, EIF1B, EIF2B4, EIF2B5, EIF2D, EIF3A, EIF3B, EIF4A1,
EIF4E2, EIF4E3, EIF4G1, EIF4G2, EIF4H, EIF5, EIF5A, EIPR1, ELAC2, ELAPOR1, ELAVL3, ELK1, ELK4, ELL, ELL3, ELMOD2, ELOB, ELOF1, ELOVL4, ELOVL5, ELP1, ELP2, ELP5, EMB, EMC9,
EME2, EMG1, EML6, EMP2, ENGASE, ENKUR, ENOPH1, ENPP5, ENTPD2, ENTPD5, ENTPD6, ENTPD8, ENTR1, ENTREP2, EOGT, EOLA2, EP300, EP400, EPAS1, EPB41L2, EPC1, EPC2, EPCIP-AS1, EPHA1, EPHB1,
EPM2A, EPM2AIP1, EPS8, EPS8L1, EPS8L2, ERAL1, ERBIN, ERC1, ERCC1, ERCC5, ERCC6L2, ERCC6L2-AS1, ERF, ERG, ERGIC1, ERGIC3, ERH, ERI2, ERICH1, ERLIN1, ERMARD, ERN1, ERVK13-1, ESCO1, ESPL1,
ESPN, ESPNL, ESRP1, ESRP2, ESRRA, ESS2, ESYT1, ESYT2, ETV4, EVPL, EXD2, EXD3, EXOC2, EXOC3, EXOC3-AS1, EXOSC1, EXOSC2, EXOSC8, EXOSC9, EXTL2, EYA2, EZH2, EZR, FA2H, FAAP100,
FADS3, FAF1, FAHD1, FAIM, FAM110C, FAM111A, FAM114A2, FAM120A, FAM120AOS, FAM131A, FAM151B, FAM168A, FAM168B, FAM174C, FAM193B, FAM20B, FAM216A, FAM217B, FAM222A, FAM234A, FAM234B, FAM3A, FAM3C, FAM47E, FAM53C,
FAM76B, FAM86HP, FAM8A1, FAN1, FANCA, FANCB, FANCC, FANCE, FANCI, FARS2, FARSA, FBF1, FBH1, FBXL13, FBXL17, FBXL19, FBXL19-AS1, FBXL2, FBXL20, FBXL4, FBXL6, FBXL8, FBXL9P, FBXO11, FBXO15,
FBXO16, FBXO17, FBXO21, FBXO22, FBXO28, FBXO31, FBXO36, FBXO38, FBXO4, FBXO45, FBXO5, FBXO6, FBXO9, FBXW11, FBXW5, FBXW8, FCHSD1, FCHSD2, FDX1, FDX2, FEM1A, FEM1B, FER, FER1L4, FERMT2,
FGF22, FGF3, FGFBP3, FGFR2, FGFRL1, FH, FHIP2A, FHOD1, FIGNL1, FIZ1, FKBP10, FKBP2, FLJ37035, FLJ44511, FLVCR1, FLVCR1-DT, FMC1, FMNL2, FMNL3, FMO5, FMO9P, FNDC3A, FNDC3B, FNDC4, FNIP1,
FOSL1, FOSL2, FOXA1, FOXA3, FOXD1, FOXH1, FOXJ1, FOXM1, FOXN2, FOXO1, FOXO3, FPGT, FPGT-TNNI3K, FRA10AC1, FRG1, FRG1BP, FRMD6-AS1, FRS2, FRS3, FSAF1, FTSJ3, FUBP3, FURIN, FUS, FUT4,
FUZ, FYN, FYTTD1, FZD5, G3BP2, G6PD, GABARAP, GABPA, GABRD, GADD45B, GADD45G, GALC, GALK1, GALNT2, GALR1, GAN, GANAB, GAPVD1, GAREM1, GARRE1, GARS1, GART, GAS2L3, GAS5, GATA3,
GATAD2A, GATAD2B, GATC, GATD3, GBA1LP, GBE1, GBP3, GBX2, GCH1, GCLC, GCLM, GCN1, GCOM1, GCSH, GDI2, GDPGP1, GEMIN4, GEMIN8, GET4, GFI1, GFPT1, GFUS, GGACT, GGCT, GGCX,
GGNBP2, GGPS1, GH2, GHITM, GID8, GIGYF2, GINS2, GIT2, GJA3, GJB3, GJD3, GLCCI1, GLE1, GLI1, GLI4, GLIPR1L1, GLRX2, GLRX3, GLS, GLTP, GLUD1, GLYCTK, GM2A, GMDS, GMEB2,
GMFB, GMPS, GNA13, GNAQ, GNG10, GNG12, GNG3, GNG5, GNL2, GNPAT, GNPNAT1, GNS, GOLGA7, GOLIM4, GOLT1A, GOLT1B, GOT1, GPATCH8, GPBP1L1, GPC1, GPD2, GPHN, GPI, GPN3, GPR107,
GPR108, GPR135, GPR137, GPR137B, GPR150, GPR153, GPR157, GPR158, GPR160, GPR20, GPR27, GPR37, GPR39, GPR68, GPRC5A, GPRC5C, GPRIN3, GPS1, GPSM1, GPX4, GRAMD1A, GRB14, GRB2, GRHL2, GRIN2A,
GRK6, GSAP, GSE1, GSK3A, GSN, GSPT1, GSTM4, GSTO1, GTF2A1, GTF2B, GTF2E2, GTF2H5, GTF2I, GTF2IRD2, GTF3C2, GTF3C4, GTF3C5, GTF3C6, GTPBP10, GUCD1, GUK1, GUSB, GXYLT1, GYG1, H2AC6,
H2BC4, H3-3A, H3-3B, H3C1, H3P6, H4C1, H6PD, HACD1, HACD2, HACD3, HADHA, HADHB, HAGH, HAPSTR1, HARBI1, HAT1, HAUS8, HAX1, HBEGF, HBP1, HBZ, HCFC1, HCFC1R1, HCG4, HCN2,
HCN3, HCST, HDAC11, HDAC3, HDAC4, HDGFL2, HDGFL3, HDHD5-AS1, HDLBP, HEATR5A, HEBP2, HECTD2, HELB, HEMK1, HENMT1, HERC3, HERC4, HERPUD1, HES1, HES3, HES4, HEXD, HEXIM2, HEY1, HEY2,
HIBADH, HIC1, HIKESHI, HINT2, HINT3, HIP1, HIP1R, HIPK3, HIRA, HIRIP3, HIVEP1, HIVEP2, HLCS, HLF, HMCES, HMG20B, HMGA1, HMGB1, HMGCL, HMGCR, HMGN1, HMGN2, HNRNPA0, HNRNPA2B1, HNRNPA3,
HNRNPAB, HNRNPD, HNRNPDL, HNRNPF, HNRNPH1, HNRNPH3, HNRNPK, HNRNPL, HNRNPLL, HNRNPUL1, HNRNPUL2, HNRNPUL2-BSCL2, HOMER3, HOOK1, HOOK2, HOOK3, HOXB1, HOXB4, HOXB9, HP1BP3, HPCA, HPS4, HPSE, HRAS, HS6ST1,
HSD17B4, HSDL1, HSP90AB1, HSP90B1, HSPA13, HSPA1L, HSPA4, HSPA4L, HSPA8, HSPB1, HSPB9, HSPD1, HSPE1, HSPE1-MOB4, HSPH1, HUS1, HYAL2, HYOU1, IBA57, ICAM5, ICE1, ICMT, ICOSLG, ID2, IDH3A,
IDI1, IDS, IDUA, IER2, IER3, IER5, IFNGR1, IFT122, IFT140, IFT20, IFT25, IFT88, IGFBP4, IGFBP6, IGSF9, IGSF9B, IKBKG, IL10RA, IL11, IL11RA, IL13RA1, IL15RA, IL17RB, IL1RN, IL2RB,
IL4R, IL6ST, ILDR1, ILF3, IMP4, IMPACT, IMPDH2, INAFM1, ING2, ING4, ING5, INIP, INKA2, INO80, INO80B, INO80B-WBP1, INO80E, INPPL1, INSR, INTS1, INTS10, INTS4, IPO4, IPO8, IPPK,
IQCC, IQCE, IQCH, IQCK, IREB2, IRF1, IRF2BP2, IRF5, IRGQ, IRX5, ISCU, ISL2, ISOC1, ISOC2, IST1, ISYNA1, ITFG1, ITGA2, ITGAV, ITGB1, ITGB1BP1, ITGB2, ITGB3BP, ITGB8, ITIH2,
ITPK1, ITPKA, IVNS1ABP, IWS1, JADE1, JADE2, JAG2, JAGN1, JARID2, JCAD, JDP2, JKAMP, JMJD1C, JMJD6, JMJD8, JOSD1, JPH1, JPX, JRK, JTB, JUN, JUNB, JUND, KANSL3, KARS1,
KAT2A, KAT7, KAT8, KBTBD11, KBTBD2, KBTBD6, KBTBD7, KCNC3, KCNE3, KCNH2, KCNH4, KCNH8, KCNJ11, KCNK13, KCNK5, KCNMB4, KCNN2, KCNQ1, KCTD10, KCTD11, KCTD12, KCTD13, KCTD15, KCTD16, KCTD17,
KCTD18, KCTD2, KCTD5, KDELR3, KDM1A, KDM1B, KDM2A, KDM3A, KDM4B, KDM4D, KDM5B, KDM5C, KDM7A, KDSR, KEAP1, KGD4, KHDC1, KHDC4, KHDRBS1, KIAA0319L, KIAA0513, KIAA0586, KIAA0753, KIAA0825, KIAA1143,
KIAA1191, KIAA1328, KIAA1586, KIF11, KIF13B, KIF15, KIF16B, KIF1B, KIF20A, KIF20B, KIF22, KIF24, KIF26A, KIF2A, KIF5B, KIF6, KIFBP, KIFC2, KLC1, KLC2, KLF10, KLF11, KLF12, KLF13, KLF16,
KLF2, KLF3, KLF5, KLF6, KLHDC2, KLHL15, KLHL22, KLHL24, KLHL29, KLHL32, KLHL36, KLHL42, KLHL5, KLHL8, KLK13, KLK6, KLLN, KMT2D, KMT2E, KMT5B, KNL1, KNOP1, KNSTRN, KNTC1, KPNA1,
KPNA3, KPNA4, KPNB1, KRABD3, KRAS, KRCC1, KRI1, KRIT1, KRR1, KRT10-AS1, KRT18, KRT8, KSR2, KTN1, KTN1-AS1, KYAT1, L3HYPDH, LAD1, LAGE3, LAMP1, LAMTOR2, LAP3, LAPTM4A, LARGE1, LARGE2,
LARP1B, LARS2, LASP1, LCA5L, LCLAT1, LCMT1, LDHA, LDLRAD3, LEMD2, LENG1, LENG8, LGALS3, LGALS8-AS1, LGALSL, LGMN, LHB, LHX4, LIG1, LIN7C, LINC00265, LINC00273, LINC00324, LINC00473, LINC01011, LINC01465,
LINC01816, LINC02908, LINC03033, LINS1, LIPA, LIPT1, LIPT2, LITAF, LKAAEAR1, LLGL2, LMBR1, LMF2, LMLN, LMNB1, LMO4, LMTK2, LNP1, LNPEP, LNPK, LOC100128164, LOC100128398, LOC100130417, LOC100130992, LOC100131347, LOC100131564,
LOC100131691, LOC100133315, LOC100268168, LOC100272217, LOC100287042, LOC100287944, LOC100288181, LOC100288748, LOC100288911, LOC100289230, LOC100289495, LOC100289511, LOC100505549, LOC100505658, LOC100506713, LOC100507250, LOC100507501, LOC100507557, LOC202181, LOC283332, LOC283922, LOC284023, LOC284648, LOC374443, LOC389247,
LOC554223, LOC642236, LOC642852, LOC643339, LOC644656, LOC644961, LOC645513, LOC646903, LOC647323, LOC652276, LOC728323, LOC728739, LOC81691, LOH12CR2, LONP2, LONRF2, LPAR2, LPCAT1, LPIN2, LRCH1, LRCH3, LRFN4, LRFN5, LRIF1, LRIG1,
LRP10, LRP11, LRP6, LRPPRC, LRRC1, LRRC14, LRRC20, LRRC24, LRRC27, LRRC3, LRRC37A3, LRRC41, LRRC42, LRRC46, LRRC47, LRRC56, LRRC73, LRRC75A, LRRC75B, LRRC8A, LRRC8B, LRRFIP2, LRRIQ3, LRWD1, LSG1,
LSM14B, LSS, LTAP1, LTBP2, LUC7L2, LUZP6, LY6E, LY6E-DT, LYRM1, LYRM4, LYRM9, LYSET, LYSMD2, LYSMD3, LYSMD4, LZIC, MACIR, MACROD1, MACROD2, MACROH2A2, MAF1, MAFA, MAFB, MAK16, MALAT1,
MALSU1, MAN1A1, MAN1A2, MAN1C1, MAN2A1, MAN2A2, MANBAL, MANEAL, MAOB, MAP1LC3B, MAP1S, MAP2, MAP2K5, MAP3K1, MAP3K10, MAP3K11, MAP3K12, MAP3K14, MAP3K3, MAP3K6, MAP3K7, MAP3K9, MAPK1, MAPK1IP1L, MAPK6,
MAPKAP1, MAPKAPK2, MAPT, MARCHF10, MARCHF5, MARK2, MARK3, MARVELD3, MAST3, MAST4, MASTL, MATCAP1, MATK, MATR3, MAU2, MAX, MAZ, MBD4, MBD5, MBLAC2, MBOAT7, MBTPS1, MC5R, MCEE, MCF2L2,
MCFD2, MCIDAS, MCM10, MCM3AP-AS1, MCM7, MCMBP, MCMDC2, MCOLN3, MCRIP1, MCRIP2, MCUR1, MDC1, MDH2, MDK, MDM4, ME1, MEAK7, MED10, MED12L, MED13, MED14, MED20, MED22, MED25, MED6,
MED8, MED9, MEF2D, MEGF11, MEGF8, MEGF9, MELTF-AS1, MEPCE, MERTK, MET, METAP2, METTL16, METTL21A, METTL22, METTL23, METTL25, METTL3, METTL6, METTL9, MEX3B, MEX3C, MFAP3, MFAP3L, MFGE8, MFSD11,
MFSD8, MGAT4B, MGC72080, MGME1, MGST3, MIB1, MIB2, MICAL1, MICU1, MICU2, MIEF1, MIF4GD, MIGA1, MINDY2, MINK1, MINPP1, MIPEP, MIR124-3, MIR1281, MIR1292, MIR132, MIR148A, MIR153-1, MIR155, MIR17HG,
MIR191, MIR203A, MIR203B, MIR2110, MIR212, MIR22HG, MIR2861, MIR3124, MIR3153, MIR3175, MIR3180-5, MIR3188, MIR3193, MIR3610, MIR3613, MIR3648-1, MIR3650, MIR3652, MIR3656, MIR3678, MIR3687-1, MIR375, MIR378D2, MIR3912, MIR3913-1,
MIR3913-2, MIR3917, MIR3928, MIR3939, MIR3960, MIR425, MIR4426, MIR4434, MIR4442, MIR4449, MIR4469, MIR4470, MIR4479, MIR4497, MIR4505, MIR4515, MIR4519, MIR4522, MIR4530, MIR4638, MIR4648, MIR4651, MIR4664, MIR4674, MIR4678
